Disease: mitochondrial complex IV deficiency nuclear type 9
Species: Saccharomyces cerevisiae S288C
Database: Alliance of Genome Resources disease annotations
Description: A COX deficiency, infantile mitochondrial myopathy that has material basis in homozygous mutation in the COA5 gene on chromosome 2q11.
Identifier: DOID:0080359
Synonyms: CEMCOX3; fatal infantile cardioencephalomyopathy due to cytochrome c oxidase (COX) deficiency-3; fatal infantile cardioencephalomyopathy due to cytochrome c oxidase deficiency 3; MC4DN9
Parent terms: is a COX deficiency, infantile mitochondrial myopathy; is a autosomal recessive disease
Evidence codes: IEA electronic annotation

Associated genes (1):
- PET191 (Pet191p): implicated via orthology, IEA based on COA5 (Hsa)
